microRNA set: growth factor receptor binding
Species: Homo sapiens
Database: miEAA, miRPathDB GO Molecular function mature

microRNAs (12):
- hsa-miR-125a-5p
- hsa-miR-140-5p
- hsa-miR-152-3p
- hsa-miR-203a-3p
- hsa-miR-203b-3p
- hsa-miR-205-5p
- hsa-miR-218-1-3p
- hsa-miR-299-3p
- hsa-miR-29b-3p
- hsa-miR-429
- hsa-miR-628-5p
- hsa-miR-7158-3p
